Relations of Homo sapiens TOPORS in curated interaction databases, through Pathway Commons

TOPORS interacts with ABT1 (BioGRID) [PMID 33961781]; APOE (IntAct) [PMID 31413325]; ATF2 (BIND) [PMID 15546613]; ATG9A (BioGRID) [PMID 34369648]; BRD3 (BioGRID) [PMID 31753913]; CASP8 (IntAct/BioGRID/HPRD) [PMID 17290218]; CLK3 (IntAct/BioGRID) [PMID 28514442, 33961781]; CREBBP (BioGRID) [PMID 28680062]; CSNK2B (BioGRID) [PMID 33961781]; DDB2 (BioGRID) [PMID 17803295]; DHX15 (BioGRID) [PMID 17803295]; DLST (HPRD) [PMID 16169070]; E2F1 (BIND) [PMID 11799067]; E2F4 (BIND) [PMID 11799067, 15525513, 15782160]; EEF1A1 (BioGRID) [PMID 17803295]; EPM2A (BioGRID) [PMID 26493215]; FHIP2A (IntAct) [PMID 34882091]; GATA4 (BioGRID) [PMID 35182466]; GPANK1 (BioGRID) [PMID 33961781]; GSK3A (BioGRID) [PMID 27684187]; GTF2I (BioGRID) [PMID 17803295]; H2AX (BioGRID) [PMID 22972498, 35061896]; HABP4 (BioGRID/HPRD) [PMID 16455055]; HNRNPA1 (BioGRID) [PMID 17803295]; HNRNPL (BioGRID) [PMID 17803295].
TOPORS interacts with HNRNPM (BioGRID) [PMID 17803295]; IKBKE (BioGRID) [PMID 20188669]; JUN (BIND) [PMID 15546613]; LLGL2 (IntAct/BioGRID) [PMID 28514442, 33961781]; MECP2 (BIND) [PMID 14633992]; MTDH (BioGRID) [PMID 24529480]; NCOR1 (BIND) [PMID 15729358]; NCOR2 (BIND) [PMID 15729358]; NIFK (IntAct/BioGRID) [PMID 26186194, 28514442, 33961781]; NKAP (IntAct/BioGRID) [PMID 28514442]; NKX3-1 (BioGRID) [PMID 18077445]; NONO (BioGRID) [PMID 17803295]; PARP1 (BioGRID) [PMID 17803295]; PIAS2 (BIND) [PMID 15580267]; PLK1 (BioGRID) [PMID 19473992, 19821153, 22972498]; PML (BioGRID) [PMID 20188669, 35061896]; PNN (IntAct/BioGRID) [PMID 28514442, 33961781]; POLR2A (BIND) [PMID 15899964]; PPBP (HPRD) [PMID 16169070]; PRMT1 (BioGRID) [PMID 16879614]; PSMC1 (BioGRID) [PMID 26872363]; RAD51 (BioGRID) [PMID 35061896]; RANGAP1 (BioGRID) [PMID 17803295]; RB1CC1 (BioGRID) [PMID 34226595]; RBBP4 (BioGRID) [PMID 17803295].
TOPORS interacts with RBBP7 (BioGRID) [PMID 17803295]; RBL2 (BIND) [PMID 15525513]; RNF4 (BioGRID) [PMID 29180619]; RNPS1 (BioGRID) [PMID 33961781]; RPL13 (BioGRID) [PMID 33961781]; RPL15 (BioGRID) [PMID 33961781]; RPL17 (BioGRID) [PMID 33961781]; RPL36 (BioGRID) [PMID 33961781]; S100A9 (BioGRID) [PMID 17803295]; SAFB2 (BioGRID) [PMID 17803295]; SAP18 (BioGRID) [PMID 33961781]; SATB1 (IntAct/BioGRID) [PMID 18408014, 20351170]; SERBP1 (BioGRID/HPRD) [PMID 16679534]; SETX (IntAct/BioGRID) [PMID 24244371]; SF3B1 (BioGRID) [PMID 17803295]; SFPQ (BioGRID) [PMID 17803295]; SIN3A (BioGRID) [PMID 17803295]; SIRT7 (BioGRID) [PMID 26867678]; SMARCC2 (BioGRID) [PMID 17803295]; SNIP1 (IntAct/HPRD) [PMID 15231748]; SPIN1 (IntAct/BioGRID) [PMID 26186194, 28514442, 33961781]; SPIN2B (IntAct/BioGRID) [PMID 26186194, 28514442, 33961781]; SPOP (BioGRID) [PMID 29996942]; SRSF4 (BioGRID) [PMID 33961781]; SRSF6 (BioGRID) [PMID 33961781].
TOPORS interacts with STX5 (HPRD) [PMID 14565970]; SUMO1 (BioGRID/HPRD) [PMID 11842245, 14516784, 16524884]; SUMO2 (BioGRID) [PMID 16524884]; TAF1 (BIND) [PMID 15899964]; TOP1 (BioGRID/HPRD) [PMID 10352183, 17976381, 20805487]; TP53 (BIND/IntAct/BioGRID/HPRD) [PMID 10415337, 11842245, 15247280, 16122737, 17290218, 17803295]; TP53BP1 (IntAct/BioGRID) [PMID 29656893]; TRIM28 (BioGRID) [PMID 17803295]; UBC (BioGRID) [PMID 15247280]; UBE2D1 (IntAct/BioGRID) [PMID 15247280, 18077445, 19053840, 19690564, 33961781]; UBE2D2 (IntAct/BioGRID) [PMID 19690564]; UBE2D3 (IntAct/BioGRID) [PMID 15247280, 19690564]; UBE2D4 (IntAct/BioGRID) [PMID 19690564]; UBE2E1 (BioGRID) [PMID 15247280]; UBE2E3 (IntAct/BioGRID) [PMID 28514442, 33961781]; UBE2I (BioGRID/HPRD) [PMID 14516784, 16122737]; UBE2J1 (IntAct/BioGRID) [PMID 19690564]; UBE2L6 (IntAct/BioGRID) [PMID 19690564]; UBE2N (IntAct/BioGRID) [PMID 19690564]; UBE2W (IntAct/BioGRID) [PMID 19690564]; UBXN7 (IntAct/BioGRID) [PMID 18775313, 26389662, 33961781]; UPF3A (BioGRID) [PMID 17803295]; XRCC1 (BioGRID) [PMID 29668892]; ZC3H18 (IntAct/BioGRID) [PMID 28514442, 33961781]; ZCCHC10 (BioGRID) [PMID 33961781].
TOPORS interacts with ZNF214 (IntAct/BioGRID) [PMID 28514442, 33961781]; ZNF263 (IntAct/BioGRID) [PMID 28514442, 33961781]; ZNF324B (IntAct/BioGRID) [PMID 28514442, 33961781]; ZNF460 (BioGRID) [PMID 33961781]; ZNF786 (IntAct/BioGRID) [PMID 28514442, 33961781]; ZNF816 (IntAct/BioGRID) [PMID 28514442, 33961781]; ZRANB1 (BioGRID) [PMID 35944360].